# mitochondrial crista

Organism: Homo sapiens
Source: Harmonizome dataset COMPARTMENTS Curated Protein Localization Evidence Scores
Set type: cellular component
Association: protein-cellular component associations by integrating evidence from manual literature curation
Measurement: association by literature curation

Any of the inward folds of the mitochondrial inner membrane. Their number, extent, and shape differ in mitochondria from different tissues and organisms. They appear to be devices for increasing the surface area of the mitochondrial inner membrane, where the enzymes of electron transport and oxidative phosphorylation are found. Their shape can vary with the respiratory state of the mitochondria. (Gene Ontology, GO_0030061)

Genes (6):
- OPA1 (OPA1 mitochondrial dynamin like GTPase)
- COX6B2 (cytochrome c oxidase subunit 6B2)
- SLC8B1 (solute carrier family 8 member B1)
- LYN (LYN proto-oncogene, Src family tyrosine kinase)
- STAR (steroidogenic acute regulatory protein)
- CYP11A1 (cytochrome P450 family 11 subfamily A member 1)
